# MP_ABNORMAL_INNERVATION

Organism: Mus musculus
Source: MSigDB 2026.2.Mm, Mammalian Phenotype Ontology

the malformation, misprojection, abnormal fasciculation or abnormal refinement of the connection, of nerve fibers to a target

Members (198):
Lmx1b, Runx3, Ngfr, Plcb4, Igf1, Dcc, Drgx, Plxna2, Ntrk2, Gfra1, Clrn1, Dner, Slc18a3, Chrng, Met, Ntrk1, Tenm3, Sod1, Prkcg, Cacna1f, Egln3, Ccdc141, Stmn2, Celsr3, Ephb2,
Grid2, Tor1a, Vax1, Scrib, Eef1a2, Gfra3, Mical1, Nkx2-9, Or10a4, Ecel1, Gfi1, Srrm4, Etv4, Unc5c, Psap, Vmn1r49, Sorcs2, Slc17a8, Chrna9, Gabrb3, Nr5a1, Nme1, Cacna1a, Mnx1, Gbx2,
Kcnma1, Mapt, Nrp2, Nmnat2, Esr2, Chrna1, Slc38a8, Sema6b, Ngf, Nptxr, Pou4f2, Tbr1, Bdnf, Ebf2, Klf7, Mycbp2, Olig2, Fgf13, Pou4f3, Tardbp, Clip3, Pax2, Adcy3, Nppc, Elp1,
Zeb1, Cntn2, Mast1, Gdnf, Kat6a, Nrg1, Ar, Ebf3, Robo2, Jam3, Ephb1, Dlg4, Ren1, Nptx1, Epg5, Dlx5, Pax8, Efna2, Egfr, Rhot1, Chd7, Hoxb13, Cacna1s, Ntn3, Phyhipl,
Erbb4, Rs1, Gars1, Epha5, Ror1, Zdhhc3, Fgfr3, Nptx2, Cacna1d, Top2b, Gpr143, Tenm2, Reln, Kcnj6, Myo7a, Acan, Hoxd1, Nsmf, Sema3f, Cbln1, Agrn, Gap43, Efnb3, Sh2d3c, Htr3a,
Etv1, Clp1, En1, Nrtn, Lmnb1, Musk, Boc, Cdk5r1, Bmp4, Cpeb4, Sema6a, Arhgap35, Dok7, Wbp2, Stac3, Chn1, Cacng2, St8sia2, Rab7, Or10a5, Ntrk3, Slc5a7, Foxg1, Efna5, Esr1,
Isl2, Trpc2, Sema3a, Fgf10, Ndn, Pink1, Erbb2, Sema3e, Dlg3, L1cam, Vax2, Alcam, Chrna10, Car8, Ntf5, Trp73, Gabrb2, Plxna4, Chat, Gan, Ptpn13, Tlx2, Ighmbp2, Npr2, Gabra5,
Gata3, Igsf3, Gnaq, Als2, Dync1h1, Kif21a, Calca, Or8a1b, Ret, Chl1, Prickle1, Ss18l1, Ffar3, Frzb, Aga, Ntf3, Fbxo45, Slitrk6, Cacnb3, Or10a2, Atp2b2, Epha4, Scyl1

Exact source: MP:0002184
